bone marrow disease
Homo sapiens, Alliance of Genome Resources disease annotations

A hematopoietic system disease that is located in the bone marrow.

Identifier: DOID:4961
Synonyms: bone marrow diseases; bone marrow disorder
Parent terms: is a hematopoietic system disease
Child terms with annotated genes: myelodysplastic/myeloproliferative neoplasm (18); polycythemia (24); Bone Marrow Neoplasms (217); Bone Marrow Failure Disorders (100)
Evidence codes: IAGP association of genotype and phenotype; IEP expression pattern

Associated genes (3):
- TP53 (tumor protein p53): marker, IEP PMID:24761810
- GSTP1 (glutathione S-transferase pi 1): implicated, IAGP PMID:16995867
- SAMD9 (sterile alpha motif domain containing 9): implicated, IAGP

Further genes annotated to more specific terms (300):
ZFPM2, PF4, ENG, SERPINE1, NF1, PML, RIGI, SPP1, PLCB1, CDKN2B, DNMT3A, GNB1, IRF8, RPL3, PDGFRB, HMOX1, MECOM, HES1, RPS15A, TGFB1, HBA2, RPS17, IDH1, HK1, PRPF8,
NCOR2, ANAPC2, VWF, RPS27, HAMP, FANCG, FANCE, SRSF1, SLC22A5, C3, FANCL, BRCA2, SLC30A10, STAT5A, SH2B3, USP1, MTR, KDM6A, BAP1, TFRC, FCGR2A, SRSF11, MIR320A, IRF4, TERT,
ETV6, RFWD3, GSTT1, IL1RN, SF3B1, IL4R, RANBP2, FLT3LG, ROBO1, IFIH1, FLVCR1, TNFRSF17, MTRR, EGR1, SOD2, CBX7, RPL35A, RPL35, XRCC5, FANCC, CASP6, BRCA1, MAD2L2, JAK2, ASXL1,
ACE, ELANE, FASLG, SBDS, FAAP100, KMT2A, VHLL, EPOR, CPB2, ABCG2, IGF2R, TRNT1, GSR, RPS28, PUS1, DDX42, RPL26, GPX3, SIPA1, MYB, CD86, ERCC2, FANCD2, FGG, DHX58,
GLRX5, EGLN1, USP15, ITGB3, RPS19, EPHX1, BCR, GAB2, PXK, ICAM1, RPS10, RPS7, HSPA9, XRCC1, GATA1, CCND2, TGIF2LX, CDKN1B, GPX1, TSR2, HSCB, CD36, YARS2, BCL2L1, NBN,
RPL27, VCAM1, MDM2, CD46, TCN2, RPL5, KLF1, GH1, RAD51C, BPGM, CSF2, SLC25A38, JAK3, ARPC1B, GFI1B, RPS14, TNF, ALAS2, SMAD4, FAN1, EFL1, ERCC4, DNMT3B, PRAME, CDKN2A,
ABL1, NRAS, TNFRSF10A, CFHR1, ABCB7, TET2, CCND1, RAD51, DKC1, EPAS1, DNMT1, CTLA4, ZRSR2, SRSF2, ALB, BCL2L10, MAF, FGFR3, PIGA, LARS2, CYP2C19, FANCB, XRCC2, RPS26P11, DDX41,
VEGFA, CD40LG, SPARC, TBXAS1, RPL15, TGIF2, CREBBP, FANCM, C5, ADH5, SLX4, EZH2, FLT3, CSF3R, PIGT, XRCC3, FANCA, GSTM1, RPSA2, IFNG, B2M, NQO1, MIR17, PALB2, RPS29,
EIF6, CDC42, ARHGAP26, FAS, E2F1, F3, RBP1, RPS24, IL10, HFE, HLA-DRB1, SNX16, MIR150, RPS20, H19, PTPN6, CYP1A1, XDH, NOX1, THPO, MIR155, NONO, IL1B, LIG4, GATA2,
FANCF, KRAS, CRKL, RPSA, IL1A, CBL, HLA-DQA1, XPO5, DSG2, VHL, PON1, EXOSC2, CYP3A5, CHI3L1, RPL18, TYMS, CD40, HBA1, PTPN11, RPL11, HEATR3, NPM1, MPL, NFKBIA, GFI1,
NOTCH2, ERCC1, NCSTN, KDM1A, PRF1, SRP54, MTHFR, RASA3, PES1, CD79B, POLG, CALR, EPO, RPL8, BRIP1, PECAM1, CHORDC1, POLR1G, SAMD9L, APOE, UBE2T, AKT1, ATG7, HLA-DQB1, CXCR4,
AGT, HBB, CCN1, DIDO1, FCGR3A, MYBL2, ABCC2, RPS26, DIS3, CCND3, CFLAR, MEIS3P2, ABCB1, FTO, ATRX, FGFR1, RAP1GAP, KIT, SERPINI2, FANCI, MET, MACROH2A1, XRCC4, MEFV, AKAP12
